retrograde trans-synaptic signaling by endocannabinoid
Gallus gallus, Gene Ontology annotations

Cell-cell signaling from postsynapse to presynapse, across the synaptic cleft, mediated by an endocannabinoid ligand.

Identifier: GO:0098921
Parent terms: is a retrograde trans-synaptic signaling by lipid; is a trans-synaptic signaling by endocannabinoid
Aspect: biological process
Evidence codes: IBA biological aspect of ancestor; IEA electronic annotation

Genes annotated directly (1):
- DAGLA (diacylglycerol lipase alpha): involved in, IBA; IEA
